Organism: Mus musculus
Source: Rat Genome Database disease ontology annotations
Evidence codes: IAGP association of genotype and phenotype; ISO sequence orthology

Genes annotated directly (1):
- Shh (sonic hedgehog signaling molecule): IAGP from MouseDO; ISO from CTD; ISO from OMIM; 1 more

Disease: holoprosencephaly 3
A holoprosencephaly that has material basis in heterozygous mutation in the SHH gene on chromosome 7q36.
Identifier: DOID:0110875
Synonyms: HLP3; HPE3
Parent terms: is a autosomal dominant disease; is a holoprosencephaly
